Set: 16627760-Table1b
Species: Homo sapiens
Database: Harmonizome dataset GeneSigDB Published Gene Signatures
Study: PMID:16627760
Link: http://genesigdb.org/genesigdb/signaturedetail.jsp?signatureId=16627760-Table1b
Set type: PubMedID
Association: gene-PubMedID associations by PubMedID of publication reporting gene signature
Measurement: association by data aggregation

Genes (51):
AKAP13 ALX4 CD34 CD69 CDC42EP3 CLEC2B CTDSPL EEF2 EIF3D EIF3L EIF4B EMP1 FAU FXYD5 IL12RB1 ITGA6 KLF10 MACO1 MXRA7 NDRG1 OLFML2A RAB14 RAB1A RNF139 RPL13
RPL13A RPL22 RPL27 RPL37A RPL5 RPL6 RPL7 RPLP0 RPS16 RPS19 RPS20 RPS28 RPS5 RPS6 RPS9 RSL24D1 SLC38A2 SNORD58A STAM SYPL1 TBC1D15 TMED2 TMEM87A TOMM20 TPT1
VAMP3
